# Disorder of vein

Organism: Homo sapiens
Source: DisGeNET, all sources
Class: Disease or Syndrome

Score below 0.1, mostly text-mined (16):
BLOC1S2 F5 COX8A F2 EFEMP1 FGF2 GJA1 ICAM1 MTHFR PCNA MAPK3 TGFB1 VCAM1 CLOCK CASZ1 KCNH8

UMLS: C0235522
